cellular protein complex assembly (GO:0043623)
Caenorhabditis elegans, WormEnrichr library GO Biological Process GeneRIF Predicted zscore

Set type: genes predicted for the term from their co-expression with genes already linked to it

Genes (200):
puf-6, drsh-1, dut-1, C49F5.6, sftb-1, capg-2, orc-4, unc-71, Y106G6H.6, athp-2, gldr-2, sur-2, rig-4, ZK524.4, ints-2, rcor-1, rbbp-5, lin-54, spd-2, gld-3, efl-1, icp-1, swsn-2.2, swsn-7, lin-53,
rif-1.1, D2030.8, npp-3, trcs-2, lsd-1, nfi-1, cdl-1, T16G12.6, mbtr-1, capg-1, pola-1, F10E9.3, orc-1, sumv-1, rsa-2, T26A5.6, srgp-1, F48A11.4, ced-4, ddx-17, rgr-1, pcn-1, apr-1, ulp-2, vrk-1,
ifet-1, citk-2, prp-8, cfp-1, mes-1, mes-4, spn-4, fcd-2, C08F8.3, dscc-1, npp-10, hcp-1, meg-3, mcm-3, pqe-1, jhdm-1, aap-1, dcap-2, wdr-5.1, act-2, dnj-5, ced-9, brf-1, B0205.1, him-1,
zen-4, hcp-6, gon-14, pig-1, pqn-59, F14H3.5, pbrm-1, ints-7, kle-2, T24D1.2, snpc-4, mex-6, mtm-3, smc-3, ani-1, xpo-1, meg-1, tcab-1, unc-40, ekl-5, plk-1, cdc-5L, dsh-2, rfc-3, glp-1,
dvc-1, sup-17, npp-8, F26A1.1, tbc-2, F14D7.2, nasp-2, rnr-1, mcd-1, W05H9.2, apc-1, mei-1, fsn-1, crml-1, zif-1, him-17, ergo-1, ztf-8, lin-35, mrg-1, sna-2, set-21, C50F2.2, bltp-2, cpna-3,
F26G1.1, ubr-5, ctf-4, Y50D4C.6, ccep-97, bath-41, Y119C1A.1, lex-1, F23D12.2, hsr-9, gon-4, smc-4, emb-5, swsn-4, hel-1, tsp-12, cyk-4, tim-1, F26G5.1, vps-39, hrpf-2, meg-2, cdk-1, tbp-1, isw-1,
usp-46, sin-3, nyn-2, lag-1, scc-1, tba-1, mip-2, daf-18, citk-1, top-2, C50B6.3, meg-4, pos-1, kin-18, unc-59, mcm-4, bath-42, ari-1.4, F41G3.6, patr-1, C41D11.3, npp-21, mig-5, T09B9.1, F12F6.1,
K09E3.7, noca-1, F46B6.5, eri-1, supr-1, ubq-1, hira-1, mcm-10, C32D5.10, mre-11, Y24F12A.1, pole-1, usip-1, F40F8.11, rad-51, pold-1, picc-1, hmp-2, R09F10.3, wapl-1, jmjd-2, spr-5, hrpk-2, mcm-7, B0205.9
